Gene set: PMC9219149-12916 2022 2408 MOESM1 ESM.docx-5-Table S6 The PWAS Of BMI Integrating The BMI GWAS N 681 275 With ROS MAP Human Brain Proteomic And Genetic Data N 376 Using FUSION ROS1
Species: Homo sapiens
Database: Enrichr library Rummagene kinases
Study: PMC9219149
Set type: gene sets mined from supplementary tables of open-access papers
Resource: https://rummagene.com/

Genes (395):
ARL2BP, MAP4K5, CCDC92, SDHA, NFXL1, HARS2, OLA1, DDAH1, ADCY9, NASP, ATP13A2, DNM1, MKRN4P, ZMPSTE24, MRS2, CPT1A, CERS1, NUB1, TNFAIP2, MYO6, TGFBRAP1, GOSR2, PRICKLE1, EML4, NLRX1,
PTGR1, HAAO, ACTR1B, ADAP1, RNF141, TRAF3, MPI, CTSZ, DPYSL5, MADD, SULT1A3, TMTC4, CSAD, GCAT, DDX51, RASA2, AKR7L, ACP6, TRIM47, ABCG2, COQ5, RCHY1, IFT27, VWA8, RWDD1,
ABHD12, STX4, DOC2A, PACS1, RASGRF1, FAM177A1, ADK, RASAL1, ATG9A, LRP4, PTGR2, PPAT, FAM221A, BCL2L13, AMPD3, STAU1, CSE1L, RPAP1, ITGAM, SGTB, ABCB9, CSPG4, AAMDC, RAB29, PPTC7,
PDE2A, MX1, H1-0, DCPH1, PDXDC2P, ISLR2, RFT1, FARP1, TRAP1, RGS6, DEPDC5, CRTAC1, TESC, MYORG, SAMD4A, HINT3, CTSB, LMTK1, DPYSL4, SUCLG1, ETFA, RPA1, TREX1, NUP210, SLC44A2,
EML2, KIF21B, GLO1, STAT6, BCS1L, ELAPOR1, AKR7A2, IST1, NT5DC3, KCTD5, PCYT1A, GBA2, SIRT3, RUFY1, TGOLN2, PIP4K2A, MACF1, VAV3, PEPD, LHFPL2, IGFBP2, APPL2, TTC19, PNPO, PPP2R5C,
AK4, MKRN2, TBCE, FAM114A2, LRPPRC, SIRAL1, AAK1, FXN, PMPCB, KIFBP, MMS19, PPID, EEFSEC, SIRPA, LMOD1, RPA2, EPM2A, PPCDC, SLC25A12, VPS35L, UMPS, DGKG, GSTM1, CYSTM1, MRPL9,
THOP1, NUCB2, SYNE1, OXNAD1, PSMB4, FAHD2B, CARMIL1, ADCY3, NRP1, ERO1A, VPS36, ABCC8, EPS8L2, SLC30A9, FHIP2B, SIDT1, CHMP1A, SDHAF4, TUBA4A, CYP7B1, IDUA, GRID1, ADPGK, STMN4, PANX1,
GPRIN3, SLC6A17, LRRC8B, ICA1L, FUT8, NAE1, MGARP, AAGAB, SFXN3, GATD1, SRSF9, CRK, CLN5, GSDME, GMPR, CACNA2D3, HSD17B12, HIP1R, LRRC8A, NUDCD3, PDPR, SULT1A4, YEATS4, GGPS1, LGALS3,
ANPEP, ACOT8, NUAK1, TDRKH, DNAJC11, TPPP3, GOLGA3, IGLON5, FARS2, FAHD2A, RABEP1, TMEM25, COQ6, GALC, COMT, SYTL2, PRKN, NFU1, SUGP1, PIK3CD, SULT1A2, GLRX5, CSDC2, PSMA8, CBR1,
COX7A2L, B4GALNT1, MRAS, LANCL1, CARS2, GSTP1, TMA16, ATP13A1, DLG1, VSTM2B, ASPHD1, C5, GRWD1, PGP, CYBRD1, AK4P3, PTGR3, NEK4, LYRM4, APMAP, PLEKHA1, PDLIM4, APIP, SV2C, NOS1,
EXOG, ETFB, AVEN, ULK3, USP47, GALT, NHERF2, SH3GL1, ARHGEF25, GSTM5, SRR, UFL1, VPS13C, FSCN1, ANXA3, CISD2, AK5, MEAK7, DAGLB, AP3D1, RIMOC1, NRBF2, CEP41, DCXR, SNX32,
TXN, RCN1, NT5C3A, SARM1, GSTM4, EPHB2, CARM1, UBQLN4, SPRYD4, DGLUCY, UQCR10, ADCK1, PLCB3, NDUFAF1, ADA, TMEM163, CRYZ, RAB23, CNNM2, CHORDC1, SERPINF1, SNX19, RELCH, TXNDC5, PDXDC1,
ADHFE1, NECAB2, SAT2, CTNND1, PGS1, SLC17A6, SPAG7, DHRS11, AUH, ARNT2, SENP8, DGUOK, CACNB3, TYK2, ZC3HAV1, PSMD9, TTC38, WDFY1, CAPG, CAMLG, NDUFS1, ECHDC1, CCDC127, TMEM120A, HSD17B4,
SYNM, WBP2, TRIM65, ACP1, SULT1A1, ARL3, KCTD21, CPNE3, CYB5R3, RDH11, DHX38, MIPEP, QTMAN, CAST, SLC25A11, PLCL1, ATG7, TRPT1, PTPN11, DBT, POR, SERGEF, GSTM2, MKRN1, GPX1,
CDC42BPB, CPS1, ENDOG, RASA1, ADD1, CMPK1, ACE, FAM171A1, MRGPRF, TMEM160, DHODH, HINT1, DENND2B, LY6H, ERAP1, ACSF3, RAB27B, MTAP, MTRF1L, MICAL1, LUZP1, RNPEP, NQO1, FDX2, MX2,
SELENBP1, TYW5, PDIA3, TOM1L2, CENPV, PTPRF, NENF, AKR7A3, SLC22A23, FBP1, YOD1, PNMA8B, C2CD2L, ETFRF1, LACTB2, LNPEP, CANX, PPP5C, GNAQ, GFRA1
